GO term: regulation of siRNA-independent facultative heterochromatin formation
Species: Macaca mulatta
Database: Gene Ontology annotations
Description: Any process that modulates the frequency, rate or extent of siRNA-independent facultative heterochromatin assembly.
Identifier: GO:1902801
Synonyms: regulation of heterochromatin island assembly; regulation of heterochromatin island formation; regulation of siRNA-independent facultative heterochromatin assembly
Parent terms: is a regulation of heterochromatin formation
Regulates: regulates siRNA-independent facultative heterochromatin formation
Aspect: biological process
Evidence codes: IBA biological aspect of ancestor

Genes annotated directly (1):
- ERH (ERH mRNA splicing and mitosis factor): involved in, IBA
